Organism: Mus musculus
Source: MSigDB 2026.2.Mm, GO biological process

Members (10):
Ces1a, Ces1e, Ces1f, Ces1g, Nr1h2, Nr1h3, Ppara, Pparg, Trem2, Ttc39b

Set: GOBP_NEGATIVE_REGULATION_OF_CHOLESTEROL_STORAGE
negative regulation of cholesterol storage
Exact source: GO:0010887
